# musculoskeletal system cancer

Organism: Homo sapiens
Source: Harmonizome dataset DISEASES Experimental Gene-Disease Association Evidence Scores
Set type: disease
Association: gene-disease associations by integrating evidence from experimental studies
Measurement: genetic association by data aggregation from genome-wide association and other genetic association studies

An organ system cancer located_in the muscular and skeletal organs and characterized by uncontrolled cellular proliferation of the musculoskeletal organs. (Human Disease Ontology, DOID_0060100)

Genes (8):
TARDBP, EGR2, SRP14, GRM4, ADAMTS6, ADAMTS17, TASOR2, DLEU1
